hexahydrodifenidol
Homo sapiens, Probes & Drugs

Targets (5):
- CHRM1 (cholinergic receptor muscarinic 1): antagonist; biochemical pActivity 7.96
- CHRM5 (cholinergic receptor muscarinic 5): antagonist; biochemical pActivity 7.1
- CHRM2 (cholinergic receptor muscarinic 2): antagonist; biochemical pActivity 6.7
- CHRM4 (cholinergic receptor muscarinic 4): antagonist; biochemical pActivity 7.1
- CHRM3 (cholinergic receptor muscarinic 3): antagonist; biochemical pActivity 7.8
